Gene set: dedifferentiated
Species: Homo sapiens
Database: Harmonizome dataset GeneRIF Biological Term Annotations
Set type: biological term
Association: gene-biological term associations from literature-supported statements describing functions of genes
Measurement: association by literature curation

Genes (34):
BMP2, CA9, CALR, CDH1, CDK4, CDKN2A, CEBPA, COL2A1, DKK3, ERBB3, ESR1, F2R, FGF18, FRS2, HAVCR1, HMGA2, HNF4A, HOXC13, MAOA, MDM2, MIR143, MIR204, MIR20A, MIR211, MITF,
MMP1, NCOR1, NF2, PDX1, PPARG, SDC1, STAT6, YEATS4, ZIC1
